# BMPR1A (bone morphogenetic protein receptor type 1A)

Organism: Homo sapiens
Source: PTMsigDB
Category: kinase substrate sites from in vitro kinase-to-phosphosite screens

Substrates and sites (18):
- BMPR2 (bone morphogenetic protein receptor type 2): S681; S375
- PPP1R11 (protein phosphatase 1 regulatory inhibitor subunit 11): T75
- SF1 (splicing factor 1): S80
- VIM (vimentin): S459
- ALPP (alkaline phosphatase, placental): S114
- CSE1L (chromosome segregation 1 like): S366
- EEF1D (eukaryotic translation elongation factor 1 delta): S162
- P4HB (prolyl 4-hydroxylase subunit beta): S88
- THOC5 (THO complex subunit 5): S314
- YBX1 (Y-box binding protein 1): S313
- DHX16 (DEAH-box helicase 16): S107
- GPS1 (G protein pathway suppressor 1): S464
- YBX3 (Y-box binding protein 3): S203
- XRN2 (5'-3' exoribonuclease 2): S425
- BMPR1A (bone morphogenetic protein receptor type 1A): S389
- HSP90AA1 (heat shock protein 90 alpha family class A member 1): S263
- USP14 (ubiquitin specific peptidase 14): S457
- HDAC2 (histone deacetylase 2): S392; S394
